Ibrutinib
Homo sapiens, DSigDB

Evidence: approved drug, ChEMBL activity

Targets (2):
- SMAD3 (SMAD family member 3): Potency 11220.2 nM
- YES1 (YES proto-oncogene 1, Src family tyrosine kinase): Potency 2.5 nM
